Disease: Keshan disease
Species: Mus musculus
Database: Alliance of Genome Resources disease annotations
Description: A nutritional deficiency that is disease characterized by a cardiomyopathy secondary to selenium deficiency.
Identifier: DOID:0050083
Parent terms: is a cardiomyopathy; is a nutritional deficiency disease; is a Enterovirus Infections
Evidence codes: IEA electronic annotation

Associated genes (7):
- Cyp2c39 (cytochrome P450, family 2, subfamily c, polypeptide 39): marker via orthology, IEA based on CYP2C19 (Hsa)
- Cyp2c38 (cytochrome P450, family 2, subfamily c, polypeptide 38): marker via orthology, IEA based on CYP2C19 (Hsa)
- Cyp2c29 (cytochrome P450, family 2, subfamily c, polypeptide 29): marker via orthology, IEA based on CYP2C19 (Hsa)
- Cyp2c50 (cytochrome P450, family 2, subfamily c, polypeptide 50): marker via orthology, IEA based on CYP2C19 (Hsa)
- Gpx1 (glutathione peroxidase 1): implicated via orthology, IEA based on GPX1 (Hsa)
- Cyp1a1 (cytochrome P450, family 1, subfamily a, polypeptide 1): marker via orthology, IEA based on CYP1A1 (Hsa)
- Cyp2c37 (cytochrome P450, family 2. subfamily c, polypeptide 37): marker via orthology, IEA based on CYP2C19 (Hsa)
